TG(16:0/20:2n6/20:4(8Z,11Z,14Z,17Z))
Homo sapiens, Harmonizome dataset HMDB Metabolites of Enzymes

Link: http://www.hmdb.ca/metabolites/HMDB44328
Set type: metabolite
Association: protein-metabolite associations by manual literature curation
Measurement: association by literature curation

Genes (34):
- PNLIPRP1 (pancreatic lipase related protein 1)
- PNLIP (pancreatic lipase)
- DGAT2 (diacylglycerol O-acyltransferase 2)
- MOGAT2 (monoacylglycerol O-acyltransferase 2)
- MOGAT1 (monoacylglycerol O-acyltransferase 1)
- P4HB (prolyl 4-hydroxylase subunit beta)
- DGAT1 (diacylglycerol O-acyltransferase 1)
- CEL (carboxyl ester lipase)
- APOC3 (apolipoprotein C3)
- LIPA (lipase A, lysosomal acid type)
- CETP (cholesteryl ester transfer protein)
- SLC27A1 (solute carrier family 27 member 1)
- PNPLA4 (patatin like domain 4, phospholipase and triacylglycerol lipase)
- APOA1 (apolipoprotein A1)
- LIPF (lipase F, gastric type)
- APOA5 (apolipoprotein A5)
- CPT1B (carnitine palmitoyltransferase 1B)
- PNPLA3 (patatin like domain 3, 1-acylglycerol-3-phosphate O-acyltransferase)
- APOE (apolipoprotein E)
- CPT1A (carnitine palmitoyltransferase 1A)
- MOGAT3 (monoacylglycerol O-acyltransferase 3)
- MGLL (monoglyceride lipase)
- CPT2 (carnitine palmitoyltransferase 2)
- CES1 (carboxylesterase 1)
- LIPC (lipase C, hepatic type)
- LIPG (lipase G, endothelial type)
- CD36 (CD36 molecule (CD36 blood group))
- APOB (apolipoprotein B)
- APOA4 (apolipoprotein A4)
- LPL (lipoprotein lipase)
- LIPE (lipase E, hormone sensitive type)
- PNLIPRP2 (pancreatic lipase related protein 2 (gene/pseudogene))
- MTTP (microsomal triglyceride transfer protein)
- PLB1 (phospholipase B1)
